Set: protein phosphatase 2a binding
Species: Homo sapiens
Database: Harmonizome dataset GO Molecular Function Annotations
Description: Interacting selectively and non-covalently with the enzyme protein phosphatase 2A. (Gene Ontology, GO_0051721)
Link: http://amigo.geneontology.org/amigo/term/GO:0051721
Set type: molecular function
Association: gene-molecular function associations from curated gene annotations
Measurement: association by literature curation

Genes (19):
- ANKLE2 (ankyrin repeat and LEM domain containing 2)
- ARPP19 (cAMP regulated phosphoprotein 19)
- BCL2 (BCL2 apoptosis regulator)
- CTTNBP2NL (CTTNBP2 N-terminal like)
- DAB2IP (DAB2 interacting protein)
- ENSA (endosulfine alpha)
- FOXO1 (forkhead box O1)
- GRIN3A (glutamate ionotropic receptor NMDA type subunit 3A)
- IGBP1 (immunoglobulin binding protein 1)
- MASTL (microtubule associated serine/threonine kinase like)
- PPME1 (protein phosphatase methylesterase 1)
- PTPA (protein phosphatase 2 phosphatase activator)
- SMG5 (SMG5 nonsense mediated mRNA decay factor)
- SMG7 (SMG7 nonsense mediated mRNA decay factor)
- SPHK1 (sphingosine kinase 1)
- STRN (striatin)
- STRN3 (striatin 3)
- STRN4 (striatin 4)
- TP53 (tumor protein p53)
